GeneRIF Biological Term Annotations
Organism: Homo sapiens
Source: Harmonizome
Statements describing functions of genes distilled from biomedical publications

TOP1, TOP2B (cepa)
IFIH1, RAVER1, VCL (raver1; ribonucleoprotein, PTB-binding 1.  (NCBI Entrez Gene Database, 125950))
CSF3, CXCR4 (amd3100)
COASY, DCP1A, DCP2, EDC4, PATL1 (edc4; enhancer of mRNA decapping 4.  (NCBI Entrez Gene Database, 23644))
KRT12, KRT3 (krt12; keratin 12, type I. KRT12 encodes the type I intermediate filament chain keratin 12, expressed in corneal epithelia. Mutations in this gene lead to Meesmann corneal dystrophy. [provided by RefSeq, Jul 2008] (NCBI Entrez Gene Database, 3859))
APBA2, NECAB3 (x11lindependent)
ADCY5, GCKR, GIPR, VPS13C (vps13c; vacuolar protein sorting 13 homolog C (S. cerevisiae). This gene encodes a member of the vacuolar protein sorting-associated 13 gene family. Alternate splicing results in multiple transcript variants. [provided by RefSeq, Oct 2010] (NCBI Entrez Gene Database, 54832))
CREBBP, FCGR2A (gammariia)
ABCA1, ABCC1, FLOT1, IFNG (abc1)
MYF5, MYF6, MYOD1, MYOG (myf6; myogenic factor 6 (herculin). The protein encoded by this gene is a probable basic helix-loop-helix (bHLH) DNA binding protein involved in muscle differentiation. The encoded protein likely acts as a heterodimer with another bHLH protein. Defects in this gene are a cause of autosomal dominant centronuclear myopathy (ADCNM). [provided by RefSeq, May 2010] (NCBI Entrez Gene Database, 4618))
DAPK1, MGMT (pvalue0006)
IRF8, TGFB1 (receptortak1p38)
MET, TNS4 (tns4; tensin 4.  (NCBI Entrez Gene Database, 84951))
MAGED4, MAGED4B (maged4; melanoma antigen family D4.  (NCBI Entrez Gene Database, 728239))
BBS7, IL1RN (anad)
GJC1, P2RX3 (suburothelial)
IFNG, IFNGR1 (ifngammaifngr1)
KLF3, MIR23A, MIR27A, SP1 (klf3; Kruppel-like factor 3 (basic).  (NCBI Entrez Gene Database, 51274))
SYNE1, SYNE2, SYNE3, TOR1A (torsinadeltae)
IDO1, IDO2 (ido2)
ABCB6, ABCG2, IGF1, PDPK1 (lan)
DCP1A, DCP2, ESRRG, IFNGR2, PNRC2, TLE1 (pnrc2; proline-rich nuclear receptor coactivator 2.  (NCBI Entrez Gene Database, 55629))
LSM10, NPAT (npatlsm10)
F11, F9, SERPINA10, SERPINC1 (xia)
DIABLO, XIAP (grim)
ESR1, PPM1D, TP53 (e2eralphawip1)
AQP2, FGF19, MAPK8, NPTX2, SLC26A3 (unimpaired)
HSPB1, SOD1 (pep1hsp27)
BLOC1S1, KXD1 (kxd1; KxDL motif containing 1.  (NCBI Entrez Gene Database, 79036))
CD34, HAVCR2 (repsox)
